Organism: Gallus gallus
Source: Gene Ontology annotations
Aspect: biological process
Evidence codes: IEA electronic annotation

Genes annotated directly: involved in, IEA (4):
- IL17RA (interleukin 17 receptor A)
- IL17RC (interleukin 17 receptor C)
- TRAF6 (TNF receptor associated factor 6)
- TRAF3IP2 (TRAF3 interacting protein 2)

GO term: interleukin-17A-mediated signaling pathway
The series of molecular signals initiated by interleukin-17A binding to its receptor on the surface of a target cell, and ending with the regulation of a downstream cellular process, e.g. transcription.
Identifier: GO:0038173
Synonyms: IL-17A-mediated signaling pathway; IL17A signaling pathway; interleukin-17A-mediated signalling pathway
Parent terms: is a cytokine-mediated signaling pathway
